Organism: Homo sapiens
Source: Biocyc, Enrichment Map gene sets

Genes (4):
UCK2, UCK1, CDA, UCKL1

Pathway: pyrimidine ribonucleosides salvage I
Identifier: PWY-7193
